Organism: Homo sapiens
Source: Harmonizome dataset GO Biological Process Annotations 2015
Set type: biological process

Genes (74):
- ADGRL1 (adhesion G protein-coupled receptor L1)
- AGTR1 (angiotensin II receptor type 1)
- ANK2 (ankyrin 2)
- ATP1A2 (ATPase Na+/K+ transporting subunit alpha 2)
- ATP1B1 (ATPase Na+/K+ transporting subunit beta 1)
- AVPR1A (arginine vasopressin receptor 1A)
- BCAP31 (B cell receptor associated protein 31)
- BHLHA15 (basic helix-loop-helix family member a15)
- BTK (Bruton tyrosine kinase)
- CACNA1C (calcium voltage-gated channel subunit alpha1 C)
- CAMK2D (calcium/calmodulin dependent protein kinase II delta)
- CAMKK2 (calcium/calmodulin dependent protein kinase kinase 2)
- CASQ1 (calsequestrin 1)
- CASQ2 (calsequestrin 2)
- CCL3 (C-C motif chemokine ligand 3)
- CCR5 (C-C motif chemokine receptor 5)
- CLIC2 (CLIC family member 2)
- CXCL8 (C-X-C motif chemokine ligand 8)
- CXCR3 (C-X-C motif chemokine receptor 3)
- CXCR4 (C-X-C motif chemokine receptor 4)
- DMD (dystrophin)
- DMTN (dematin actin binding protein)
- EDN1 (endothelin 1)
- EDN2 (endothelin 2)
- EGFR (epidermal growth factor receptor)
- EIF2AK3 (eukaryotic translation initiation factor 2 alpha kinase 3)
- FIS1 (fission, mitochondrial 1)
- FKBP1B (FKBP prolyl isomerase 1B)
- GPR143 (G protein-coupled receptor 143)
- GPRC6A (G protein-coupled receptor class C group 6 member A)
- GSTM2 (glutathione S-transferase mu 2)
- GSTO1 (glutathione S-transferase omega 1)
- HDAC4 (histone deacetylase 4)
- HOMER2 (homer scaffold protein 2)
- HRC (histidine rich calcium binding protein)
- HTR2B (5-hydroxytryptamine receptor 2B)
- KDR (kinase insert domain receptor)
- KISS1R (KISS1 receptor)
- LACRT (lacritin)
- LAT (linker for activation of T cells)
- LAT2 (linker for activation of T cells family member 2)
- MCTP1 (multiple C2 and transmembrane domain containing 1)
- MCTP2 (multiple C2 and transmembrane domain containing 2)
- MCU (mitochondrial calcium uniporter)
- NCALD (neurocalcin delta)
- NMUR1 (neuromedin U receptor 1)
- NMUR2 (neuromedin U receptor 2)
- NTRK2 (neurotrophic receptor tyrosine kinase 2)
- NUDT4 (nudix hydrolase 4)
- P2RY11 (purinergic receptor P2Y11)
- PDPK1 (3-phosphoinositide dependent protein kinase 1)
- PLCE1 (phospholipase C epsilon 1)
- PLCG1 (phospholipase C gamma 1)
- PLCG2 (phospholipase C gamma 2)
- PLN (phospholamban)
- PPP1R9A (protein phosphatase 1 regulatory subunit 9A)
- PPP1R9B (protein phosphatase 1 regulatory subunit 9B)
- PPP3CA (protein phosphatase 3 catalytic subunit alpha)
- PPP3CB (protein phosphatase 3 catalytic subunit beta)
- PPP3R1 (protein phosphatase 3 regulatory subunit B, alpha)
- PRKACA (protein kinase cAMP-activated catalytic subunit alpha)
- PTGDR2 (prostaglandin D2 receptor 2)
- PTGFR (prostaglandin F receptor)
- RCAN1 (regulator of calcineurin 1)
- RCAN2 (regulator of calcineurin 2)
- RCAN3 (regulator of calcineurin 3)
- RYR2 (ryanodine receptor 2)
- SELE (selectin E)
- SLC8A1 (solute carrier family 8 member A1)
- SLC9A1 (solute carrier family 9 member A1)
- SPHK1 (sphingosine kinase 1)
- TFF2 (trefoil factor 2)
- TNF (tumor necrosis factor)
- VSNL1 (visinin like 1)

Gene list: calcium-mediated signaling
Any intracellular signal transduction in which the signal is passed on within the cell via calcium ions. (Gene Ontology, GO_0019722)
Link: http://amigo.geneontology.org/amigo/term/GO:0019722
